GO0048513 organ development
Homo sapiens, miEAA, miRWalk GO mature

microRNAs (39):
hsa-miR-9-5p hsa-miR-324-5p hsa-let-7a-5p hsa-miR-223-3p hsa-miR-96-5p hsa-miR-320a-3p hsa-miR-760 hsa-miR-197-3p hsa-miR-186-5p hsa-miR-744-5p hsa-miR-98-5p hsa-miR-148b-3p hsa-miR-17-5p hsa-miR-93-5p hsa-miR-183-5p hsa-miR-106b-5p hsa-miR-15a-5p hsa-miR-132-3p hsa-miR-153-3p hsa-miR-196a-5p hsa-miR-16-5p hsa-miR-769-5p hsa-miR-1-3p hsa-miR-18a-3p hsa-miR-106b-3p
hsa-let-7b-5p hsa-miR-423-3p hsa-miR-342-3p hsa-miR-20a-5p hsa-miR-122-5p hsa-miR-182-5p hsa-miR-615-3p hsa-miR-27a-3p hsa-miR-499a-5p hsa-miR-335-5p hsa-miR-26b-5p hsa-miR-421 hsa-miR-484 hsa-miR-130b-3p
